Organism: Drosophila melanogaster
Source: FlyEnrichr library GO Biological Process 2018
Set type: genes annotated to a Gene Ontology biological process

Genes (16):
Cf2, CG14260, CG8578, cora, coro, ebd1, ebd2, ewg, fliI, fln, hts, Mhc, Obsc, sing, spdi, Sply

Gene list: adult somatic muscle development (GO:0007527)
